Organism: Homo sapiens
Source: DGIdb

Targets (6):
- C18orf21: PharmGKB
- CACNA1C (calcium voltage-gated channel subunit alpha1 C): TEND, TdgClinicalTrial
- CACNA2D1 (calcium voltage-gated channel auxiliary subunit alpha2delta 1): TEND, TdgClinicalTrial
- CACNB1 (calcium voltage-gated channel auxiliary subunit beta 1): TEND, TdgClinicalTrial
- CALCA (calcitonin related polypeptide alpha): TTD
- KCNH2 (potassium voltage-gated channel subfamily H member 2): blocker; ChEMBL, GuideToPharmacology, TEND, TdgClinicalTrial

Compound: IBUTILIDE
